Organism: Homo sapiens
Source: ChEA3 tissue library, brain
Content: genes co-expressed with the factor in samples of this tissue

Co-expressed genes (300):
TSPY17P, ENPP7, MTCO3P45, OR5D17P, TMEM89, RP11-671E7.1, RP11-236F9.2, RP11-612J15.3, RP11-75A9.1, CTD-2046J7.1, RP11-1221G12.2, PRPF8, ACTP1, TUBAL3, RP11-639E23.1, RP11-568G20.2, RP11-727A23.8, SPAG5, TUBB4BP3, RP11-359B20.1, ZNF280A, MTND6P33, MTND5P33, CH17-472G23.1, RP11-265D19.7,
SEPTIN7P1, RP11-368M16.10, OR51J1, CTDSP2, OR10AE1P, WDR59, RP11-434I12.5, AC144838.3, AL022344.2, COX5BP8, RP11-157F24.1, DUX4L45, AC092170.1, AC008268.2, RP11-548K12.13, DGLUCY, RP11-641C17.2, TSPY14P, RP11-115M14.1, PTGFRN, RNF182, XRN2, PCNPP3, GAPDHP46, ERCC3,
RP11-112N19.2, RP11-307L3.2, RPL32P28, REDIC1, DNAJB1P1, TAS2R46, HM190170.1, PPIAP25, TSC1, SNTB2, RHOT1P3, AC004076.9, LYL1, LDHBP3, RP11-562I5.1, DPYSL2, TAL2, ADGRL4, FTLP5, GSTM2, INTS13, PTBP2, LIX1, ATP5MC1P3, RP11-702L6.1,
GAPDHP74, AC007322.1, CCDC32, RCL1, LINC02898, CALHM3, ABCD1P5, RP11-173E2.1, RP11-775J23.2, WI2-2373I1.1, CYP2B7P, HYDIN, PTPN7, TMPRSS4, RP11-814E24.3, MTND4P22, MTRNR2L9, RP11-163O19.10, RP11-187C18.3, ARFIP1, ITPRIP, SRP9P1, LDAF1, TRPC4, RP11-474G23.1,
PDS5B, RP11-242C24.3, TMEM97P2, FOLR3, CBX5, MASP1, FABP5P2, HMGB4, FRG1DP, IGSF22, OPN1SW, ADAT1, PGM3, RDH16, IHH, DCDC2, DPY19L2P4, KRTAP10-5, TXLNA, TRIM51HP, RBM4, DCAF12, PAPSS1, RP11-252P18.1, CNEP1R1,
EIF4A2P2, MXD1, TYW5, IGHVIII-13-1, USP9YP5, ACSM2B, HSP90AB4P, IVL, CSNK1G2P1, NRDC, PSMB5, SMC2, BICD2, DAMA-236L13.20, CTNNBL1, MTMR2, RP11-572H4.1, ABCA17P, SLC34A2, CHURC1-FNTB, SUB1P3, AKR1B15, RP11-339A7.1, GGNBP1, SHISAL2A,
CTD-2554C21.2, RP11-139K1.2, DUX4L28, MCTP2, OR52H1, IKZF3, RBM6, DNM1P46, GAPDHP64, ECEL1P2, RP11-1281K21.2, PPIAP11, RPL15P4, HCAR1, JAKMIP2, PRY2, ENTPD5, IGKV2OR2-1, IGKV2OR2-7, IGKV2OR2-7D, IGKV3OR22-2, ZNF114P1, TUBA1A, RP11-305A4.5, NDE1P2,
ANKRD10, APOL4, DCAF16, TMEM236, IGHV6-1, RSPRY1, MKRN1, IQCF3, EEF1A1P41, ILK, SEPTIN7P7, EYA3, G6PC1, RP11-887P2.3, RP1-76C18.1, FER1L5, BAZ2B, HTRA4, IL12B, TEX35, AC004076.7, FIGNL1, SNX27, RP11-606M12.1, RP11-271K11.6,
CTCFL, RP11-463C14.1, WFDC5, GADL1, SMIM35, RP11-649E7.8, FNTB, NUMB, ADA2, MTF2, DPY19L2, RP11-79D8.2, RP11-377K22.2, USP40, ABCC6, GPRASP3, RP11-404K5.2, LECT2, NPIPA5, RPL12P41, PHIP, RAD52, RP11-333E13.4, PRDM14, SALL3,
SLC22A25, NIF3L1, CD19, L3MBTL3, RP11-453N18.1, RP11-122G18.9, WFDC1, ZNF793, RP4-641G12.3, SSX5, C4BPB, GLG1, BRINP3, DEFB121, NR2E1, CCDC174, BNIP3P17, PSMB6, PGCKA1, LRRC74B, RP11-568K15.1, PATE4, TMEM191C, CPAP, PIAS1,
NYAP2, LRP12, DNAAF9, WDR89, ZFAT, TIGD1, TOB1, SLC30A2, CHRM5, AC009313.2, TAS2R4, SLFN12L, FCRL3, RP11-673C5.1, ELMO2, RP11-77K12.1, DDX27, RP11-307I14.2, DUSP10, GALNT6, RP11-9J18.1, TIMM23B, ACSF3, NF2, HAAO,
BTF3P12, HTN3, RBM5, APC, FOXG1, TOGARAM2, EPPIN, ZNF890P, POTEH, SMURF2, CCNT1, KANSL2, H3P6, ANKRD20A19P, MDS2, MORN4, RP11-381O7.3, LRRC37A5P, ALPK1, RCAN3, STRC, ZNF223, RBPJP6, SYNE2, PEX11A

Transcription factor: ZNF133 (zinc finger protein 133)
